Organism: Homo sapiens
Source: Harmonizome dataset NURSA Protein Complexes
Set type: protein complex
Association: protein-protein complex associations by identification of protein in complex recovered using IP-MS
Measurement: protein complex by immuno-precipitation followed by mass spectrometry

Genes (145):
ABCB1, ACTG1, ACTG2, ACTL6A, ANKRD18B, ARCN1, ARL1, ASPM, CACNA1H, CCAR1, CCAR2, CCT5, CCT8, CDC42BPA, CDC42EP4, CDC5L, CDKN2AIP, CDY2A, CDYL, CFAP46, CLASP1, CLP1, COPZ1, DBT, DDX19A,
DDX39A, DHX15, DNAH14, EEF1A1, EEF1A2, EEF1E1, EFCAB7, EHMT1, EHMT2, EIF4A1, EIF4A2, EIF4A3, ELOB, ELOC, EPRS1, ERH, GAPDH, GSPT1, GTF2I, H2AC7, H2BC10, HDAC1, HNRNPU, HP, HRNR,
HSP90AA1, HSP90AB1, HSPA1B, HSPA1L, HSPA2, HSPA5, HSPA6, HSPA8, HSPA9, ILF2, IQGAP1, KIF23, KIF2C, KLK6, LARS1, LMNA, LYZ, MARS1, MSH2, MYL6, MYO7B, NDRG1, NIBAN2, NUDC, PAICS,
PCBP1, PCBP2, PCF11, PDCD7, PHGDH, PRCC, PRDX1, PRPF19, PTER, PUF60, RARS1, RBM27, RBMX, REXO1, RFC5, RNPC3, RPL11, RPL17, RPL21, RPL22, RPL23, RPL23A, RPL24, RPL31, RPL4,
RPLP0, RPLP2, RPS13, RPS14, RPS15A, RPS16, RPS17, RPS18, RPS19, RPS20, RPS23, RPS25, RPS5, RPS7, RUVBL2, SART3, SCAF8, SEPTIN2, SEPTIN6, SEPTIN9, SERPINB3, SERPINB4, SFN, SMC3, SNRPD3,
SNRPE, SNRPG, SRGAP2, SRP14, SRP9, TANK, TBK1, TRIP13, TUBA1C, TUBA3E, TUBB, TUBB2A, TUBB4B, TUBB6, TUBB7P, TYMP, U2AF2, UBE2NL, WDR82, ZMAT5

Set: BL7340 (LRWD1)
